microRNA set: Scleroderma Localized
Species: Homo sapiens
Database: miEAA, MNDR precursor

microRNAs (12):
- hsa-mir-1184-1
- hsa-mir-124-2
- hsa-mir-124-3
- hsa-mir-151a
- hsa-mir-1972-1
- hsa-mir-203a
- hsa-mir-371a
- hsa-mir-451a
- hsa-mir-486-1
- hsa-mir-509-1
- hsa-mir-663a
- hsa-mir-664a
